RGMA (Homo sapiens): relations recorded in MSigDB transcription factor motif sets

RGMA has its expression controlled by CBFA2T2; CBFA2T3; ETS1; FOXA1; FOXF2; FOXI1; FOXJ2; FOXL1; GTF3A; LEF1; MAZ; PAX4; RUNX1; RUNX2; TCF3; TFCP2; ZEB1.